Myelocerebellar Disorder
Homo sapiens, Rat Genome Database disease ontology annotations

Identifier: DOID:9000617
Synonyms: Ataxia-Pancytopenia Syndrome; ATXPC
Parent terms: is a cerebellar ataxia; is a pancytopenia
Evidence codes: EXP inferred from experiment; IAGP association of genotype and phenotype

Genes annotated directly (2):
- SAMD9 (sterile alpha motif domain containing 9): IAGP from ClinVar
- SAMD9L (sterile alpha motif domain containing 9 like): EXP from CTD; IAGP from ClinVar; IAGP from OMIM; 4 more
